microRNA set: mir-29
Species: Homo sapiens
Database: miEAA, miRBase Family precursor

microRNAs (4):
hsa-mir-29b-2, hsa-mir-29a, hsa-mir-29c, hsa-mir-29b-1
